Organism: Homo sapiens
Source: Alliance of Genome Resources disease annotations
Evidence codes: IAGP association of genotype and phenotype; IEA electronic annotation

Associated genes (6):
- CIBAR1 (CBY1 interacting BAR domain containing 1): implicated via orthology, IEA based on Cibar1 (Mmu)
- GLI3 (GLI family zinc finger 3): implicated, IAGP PMID:25267529; IAGP PMID:16874813
- MAP3K20 (mitogen-activated protein kinase kinase kinase 20): implicated, IAGP
- MAX (MYC associated transcriptional regulator X): implicated, IAGP
- SHH (sonic hedgehog signaling molecule): implicated, IAGP PMID:22903933
- ZBTB16 (zinc finger and BTB domain containing 16): implicated via orthology, IEA based on Zbtb16 (Rno)

Further genes annotated to more specific terms (32):
- GLI1 (GLI family zinc finger 1)
- MKKS (MKKS centrosomal shuttling protein)
- IFT140 (intraflagellar transport 140)
- TTC21B (tetratricopeptide repeat domain 21B)
- DYNC2H1 (dynein cytoplasmic 2 heavy chain 1)
- LMBR1 (limb development membrane protein 1)
- DYNLT2B (dynein light chain Tctex-type 2B)
- FGF4 (fibroblast growth factor 4)
- TMEM107 (transmembrane protein 107)
- SMARCAD1 (SNF2 related chromatin remodeling ATPase with DExD box 1)
- KIF7 (kinesin family member 7)
- IFT81 (intraflagellar transport 81)
- IFT80 (intraflagellar transport 80)
- WDR35 (WD repeat domain 35)
- HYLS1 (HYLS1 centriolar and ciliogenesis associated)
- XYLT1 (xylosyltransferase 1)
- DYNC2LI1 (dynein cytoplasmic 2 light intermediate chain 1)
- IFT43 (intraflagellar transport 43)
- IFT172 (intraflagellar transport 172)
- GLI2 (GLI family zinc finger 2)
- CEP290 (centrosomal protein 290)
- IFT52 (intraflagellar transport 52)
- HOXA13 (homeobox A13)
- DYNC2I1 (dynein 2 intermediate chain 1)
- DYNC2I2 (dynein 2 intermediate chain 2)
- CANT1 (calcium activated nucleotidase 1)
- KIAA0586 (KIAA0586)
- WDR19 (WD repeat domain 19)
- INTU (inturned planar cell polarity protein)
- NEK1 (NIMA related kinase 1)
- CEP120 (centrosomal protein 120)
- KIAA0753 (KIAA0753)

Disease: polydactyly
A physical disorder that is characterized by the presence of more than five fingers per hand or five toes per foot.
Identifier: DOID:1148
Synonyms: hyperdactyly; polydactylia; polydactylias; polydactylies; polydactylism
Parent terms: is a physical disorder; is a Congenital Limb Deformities
Child terms with annotated genes: asphyxiating thoracic dystrophy (21); hydrolethalus syndrome (2); Desbuquois dysplasia (2); Meckel syndrome 4 (1); Meckel syndrome 13 (1); Culler-Jones syndrome (1); holoprosencephaly 9 (1); McKusick-Kaufman syndrome (1); hypoplastic or aplastic tibia with polydactyly (2); syndactyly type 4 (2); Postaxial Polydactyly (1); Preaxial Polydactyly (5); Pallister-Hall syndrome (2)
